Organism: Mus musculus
Source: miEAA, NPInter mature

microRNAs (6):
mmu-miR-96-5p mmu-miR-182-5p mmu-miR-6386 mmu-miR-544-5p mmu-miR-6339 mmu-miR-532-5p

microRNA set: Gm15781
